hypertrophic cardiomyopathy
Mus musculus, PTMsigDB

Category: disease-associated sites curated by PhosphoSitePlus

Proteins with sites that go up (7):
- Gata4 (GATA binding protein 4): S105 up; PMID 21746915
- Hdac2 (histone deacetylase 2): S394 up; PMID 21576649
- Mapk1 (mitogen-activated protein kinase 1): T188 up; PMID 19060905
- P42225: S727 up
- Prkaa1 (protein kinase, AMP-activated, alpha 1 catalytic subunit): T183 up; PMID 20497424
- Tpm1 (tropomyosin 1, alpha): S283 up; PMID 23960072
- Trim28 (tripartite motif-containing 28): S473 up; PMID 33657380

Proteins with sites that go down (6):
- Ryr2 (ryanodine receptor 2, cardiac): S2030 down; PMID 30541771
- Gja1 (gap junction protein, alpha 1): S368 down; PMID 24498049
- A2ASS6: S3991 down; S4080 down
- Tcap (titin-cap): S161 down; S157 down; PMID 34566695
- O70468: S282 down
- Myl2 (myosin, light polypeptide 2, regulatory, cardiac, slow): S15 down; PMID 26124132

Proteins with sites that go both ways (1):
- Map4 (microtubule-associated protein 4): S914 down; S760 up; S1046 down; S737 up; PMID 20889984, 30327268
